Organism: Drosophila melanogaster
Source: Alliance of Genome Resources disease annotations
Evidence codes: IEA electronic annotation

Associated genes (1):
- Gp93 (Glycoprotein 93): implicated via orthology, IEA based on Hsp90b1 (Mmu)

Further genes annotated to more specific terms (1):
CG6659

Disease: male infertility due to globozoospermia
A spermatogenic failure characterized by male infertility caused by the majority of spermatozoa having round heads and acrosome defects.
Identifier: DOID:0112312
Synonyms: globozoospermia; globozoospermias; globozoospermia syndrome; male infertility due to round-headed spermatozoa
Parent terms: is a spermatogenic failure; is a Teratozoospermia
Child terms with annotated genes: spermatogenic failure 9 (1)
